Organism: Rattus norvegicus
Source: Rat Genome Database disease ontology annotations
Evidence codes: ISO sequence orthology

Genes annotated directly (1):
- Ift140 (intraflagellar transport 140): ISO from OMIM; ISO from ClinVar PMID:16199547

Disease: retinitis pigmentosa 80
A retinitis pigmentosa that has material basis in homozygous or compound heterozygous mutation in the IFT140 gene on chromosome 16p13.
Identifier: DOID:0061111
Synonyms: RETINAL CILIOPATHY DUE TO MUTATION IN THE RETINITIS PIGMENTOSA-1 GENE; RP80
Parent terms: is a autosomal recessive disease; is a retinitis pigmentosa
